Cell type: Intermediate mesoderm, Kidney
Species: Homo sapiens
Database: singleCellBase
Papers: Kidney micro-organoids in suspension culture as a scalable source of Human pluripotent stem cell-derived kidney cells
Tissue: Kidney

Markers, PMID 30846463 (6):
- EYA1 (EYA transcriptional coactivator and phosphatase 1)
- LHX1 (LIM homeobox 1)
- OSR1 (odd-skipped related transcription factor 1)
- PAX2 (paired box 2)
- SIX1 (SIX homeobox 1)
- WT1 (WT1 transcription factor)
